# Variola virus hypothetical protein (gene: D1L)

Organism: Homo sapiens
Source: Enrichr library Virus-Host PPI P-HIPSTer 2020
Set type: human proteins that interact, or are predicted to interact, with a virus or viral protein
Resource: http://phipster.org/

Genes (10):
EZR, ATM, GRB2, BAG3, ESR1, HSPA5, STAT1, SMAD3, SRC, STAT3
